Cell type: Podocyte, Kidney
Species: Mus musculus
Database: CellMarker 2.0
Cell Ontology: CL:0000653
Papers: Single-cell transcriptomics of the mouse kidney reveals potential cellular targets of kidney disease. Science (New York, N.Y.) 2018 (PMID 29622724) | Representation and relative abundance of cell-type selective markers in whole-kidney RNA-Seq data. Kidney international 2019 (PMID 30826016) | Sex-specific and pleiotropic effects underlying kidney function identified from GWAS meta-analysis. Nature communications 2019 (PMID 31015462) | SMPDL3b modulates insulin receptor signaling in diabetic kidney disease. Nature communications 2019 (PMID 31217420) | Graft immaturity and safety concerns in transplanted human kidney organoids. Experimental & molecular medicine 2019 (PMID 31776328) | Systematic assessment of tissue dissociation and storage biases in single-cell and single-nucleus RNA-seq workflows. Genome biology 2020 (PMID 32487174) | LIM-Nebulette Reinforces Podocyte Structural Integrity by Linking Actin and Vimentin Filaments. Journal of the American Society of Nephrology : JASN 2020 (PMID 32737144) | Single-Cell Profiling of AKI in a Murine Model Reveals Novel Transcriptional Signatures, Profibrotic Phenotype, and Epithelial-to-Stromal Crosstalk. Journal of the American Society of Nephrology : JASN 2020 (PMID 33115917)
Tissue: Kidney
Condition: normal

Marker genes (280):
- Mast4: single-cell sequencing (PMID 29622724)
- Cdkn1c: single-cell sequencing (PMID 29622724)
- Slc48a1: single-cell sequencing (PMID 29622724)
- Myl12a: single-cell sequencing (PMID 29622724)
- Lrrfip1: single-cell sequencing (PMID 29622724)
- Tsc22d1: single-cell sequencing (PMID 29622724)
- Dpysl2: single-cell sequencing (PMID 29622724)
- Pcnp: single-cell sequencing (PMID 29622724)
- St3gal3: single-cell sequencing (PMID 29622724)
- Fzd2 (frizzled class receptor 2): single-cell sequencing (PMID 29622724)
- Itgb1: single-cell sequencing (PMID 29622724)
- Tomm20: single-cell sequencing (PMID 29622724)
- Crtc1: single-cell sequencing (PMID 29622724)
- Wif1: single-cell sequencing (PMID 29622724)
- Eml2: single-cell sequencing (PMID 29622724)
- Cavin1 (caveolae associated 1): reported as Ptrf; single-cell sequencing (PMID 29622724)
- Foxc1: single-cell sequencing (PMID 29622724)
- Synpo: experiment (PMID 34233930); single-cell sequencing (PMID 29622724)
- Tax1bp3: single-cell sequencing (PMID 29622724)
- Clic5: single-cell sequencing (PMID 29622724)
- Calm2 (calmodulin 2): single-cell sequencing (PMID 29622724)
- Golim4: single-cell sequencing (PMID 29622724)
- Mvp: single-cell sequencing (PMID 29622724)
- Nebl: single-cell sequencing (PMID 29622724)
- Fndc3b: single-cell sequencing (PMID 29622724)
- Selenof: reported as Sep15; single-cell sequencing (PMID 29622724)
- Snrnp27 (small nuclear ribonucleoprotein 27 (U4/U6.U5)): single-cell sequencing (PMID 29622724)
- Lage3: single-cell sequencing (PMID 29622724)
- Fat1: single-cell sequencing (PMID 29622724)
- Top1mt: single-cell sequencing (PMID 29622724)
- Mtss1: single-cell sequencing (PMID 29622724)
- Dcdc2a (doublecortin domain containing 2a): single-cell sequencing (PMID 29622724)
- Gadd45a: single-cell sequencing (PMID 29622724)
- Sh2d4a: single-cell sequencing (PMID 29622724)
- Ehd2 (EH-domain containing 2): single-cell sequencing (PMID 29622724)
- Pals1: reported as Mpp5; single-cell sequencing (PMID 29622724)
- Parp4: single-cell sequencing (PMID 29622724)
- Siva1: single-cell sequencing (PMID 29622724)
- Itga3 (integrin alpha 3): single-cell sequencing (PMID 29622724)
- Galnt10: single-cell sequencing (PMID 29622724)
- Plxdc2: single-cell sequencing (PMID 29622724)
- Pde4b: single-cell sequencing (PMID 29622724)
- Ptpro: experiment (PMID 34233930); single-cell sequencing (PMID 29622724)
- Sema3g: single-cell sequencing (PMID 29622724)
- Rarres1: single-cell sequencing (PMID 29622724)
- Araf: single-cell sequencing (PMID 29622724)
- Ntrk3: single-cell sequencing (PMID 29622724)
- Plce1: single-cell sequencing (PMID 29622724)
- Eif3m: single-cell sequencing (PMID 29622724)
- Fgfr1: single-cell sequencing (PMID 29622724)
- Cd59b: single-cell sequencing (PMID 29622724)
- Ldaf1: single-cell sequencing (PMID 29622724)
- Aebp1: single-cell sequencing (PMID 29622724)
- Tns2: single-cell sequencing (PMID 29622724)
- Mertk: single-cell sequencing (PMID 29622724)
- Man1a2: single-cell sequencing (PMID 29622724)
- Arln: single-cell sequencing (PMID 29622724)
- Sgip1: single-cell sequencing (PMID 29622724)
- Chst1: single-cell sequencing (PMID 29622724)
- Card10: single-cell sequencing (PMID 29622724)
- Dag1: single-cell sequencing (PMID 29622724)
- H2-Q6: single-cell sequencing (PMID 29622724)
- Ripor1: reported as Fam65a; single-cell sequencing (PMID 29622724)
- Thsd7a: single-cell sequencing (PMID 29622724)
- Htra1: single-cell sequencing (PMID 29622724)
- Ddn: single-cell sequencing (PMID 29622724)
- Nphs1: experiment (PMID 31776328)
- Sparc: single-cell sequencing (PMID 29622724)
- Adm: single-cell sequencing (PMID 29622724)
- Ildr2: single-cell sequencing (PMID 29622724)
- Myo1d (myosin ID): single-cell sequencing (PMID 29622724)
- Plekhg1: single-cell sequencing (PMID 29622724)
- Trib2: single-cell sequencing (PMID 29622724)
- Emc2: single-cell sequencing (PMID 29622724)
- Pdlim2: single-cell sequencing (PMID 29622724)
- Sdc4: single-cell sequencing (PMID 29622724)
- Col1a2: single-cell sequencing (PMID 29622724)
- Tmem54: single-cell sequencing (PMID 29622724)
- Rbpms: single-cell sequencing (PMID 29622724)
- Fnbp1l: single-cell sequencing (PMID 29622724)
- Nab2: single-cell sequencing (PMID 29622724)
- Cldn5: single-cell sequencing (PMID 29622724)
- Psmb5: single-cell sequencing (PMID 29622724)
- Pdpn: single-cell sequencing (PMID 29622724)
- Wt1: experiment (PMID 34428401)
- Gas1: single-cell sequencing (PMID 29622724)
- Mob2: single-cell sequencing (PMID 29622724)
- Ptprd: single-cell sequencing (PMID 29622724)
- Dach1: experiment (PMID 31015462)
- Sdc2: single-cell sequencing (PMID 29622724)
- Ephx1: single-cell sequencing (PMID 29622724)
- St6galnac6: single-cell sequencing (PMID 29622724)
- B3galt2: single-cell sequencing (PMID 29622724)
- Lpin2: single-cell sequencing (PMID 29622724)
- Pros1: single-cell sequencing (PMID 29622724)
- Uaca (uveal autoantigen with coiled-coil domains and ankyrin repeats): single-cell sequencing (PMID 29622724)
- Psmc5: single-cell sequencing (PMID 29622724)
- Col4a3: single-cell sequencing (PMID 29622724)
- 1110065P20Rik: single-cell sequencing (PMID 29622724)
- Emc7: single-cell sequencing (PMID 29622724)
- Cadm4: single-cell sequencing (PMID 29622724)
- St6galnac3: single-cell sequencing (PMID 29622724)
- Pkdcc: single-cell sequencing (PMID 29622724)
- Hoxc6: single-cell sequencing (PMID 29622724)
- Gsta4 (glutathione S-transferase, alpha 4): single-cell sequencing (PMID 29622724)
- Sbds: single-cell sequencing (PMID 29622724)
- Pxdc1: single-cell sequencing (PMID 29622724)
- Srgap1: single-cell sequencing (PMID 29622724)
- Rab3b: single-cell sequencing (PMID 29622724)
- Clic3: single-cell sequencing (PMID 29622724)
- Pde10a (phosphodiesterase 10A): single-cell sequencing (PMID 29622724)
- Manbal: single-cell sequencing (PMID 29622724)
- Unc50: single-cell sequencing (PMID 29622724)
- Derl2: single-cell sequencing (PMID 29622724)
- Yipf1: single-cell sequencing (PMID 29622724)
- Dnase1l1: single-cell sequencing (PMID 29622724)
- Ginm1: single-cell sequencing (PMID 29622724)
- Arhgap28: single-cell sequencing (PMID 29622724)
- Vegfa: experiment (PMID 31015462)
- Zcrb1: single-cell sequencing (PMID 29622724)
- Cmtm7: single-cell sequencing (PMID 29622724)
- Myo1e: single-cell sequencing (PMID 29622724)
- Tmed9: single-cell sequencing (PMID 29622724)
- Ggt5: single-cell sequencing (PMID 29622724)
- Tmod3: single-cell sequencing (PMID 29622724)
- Bcam: single-cell sequencing (PMID 29622724)
- Degs1 (delta 4-desaturase, sphingolipid 1): single-cell sequencing (PMID 29622724)
- Rps19bp1: single-cell sequencing (PMID 29622724)
- Med24: single-cell sequencing (PMID 29622724)
- Col4a5: single-cell sequencing (PMID 29622724)
- Mfge8: single-cell sequencing (PMID 29622724)
- Gsn (gelsolin): single-cell sequencing (PMID 29622724)
- Nradd: single-cell sequencing (PMID 29622724)
- Pcolce (procollagen C-endopeptidase enhancer protein): single-cell sequencing (PMID 29622724)
- Daam2: single-cell sequencing (PMID 29622724)
- Actn4: experiment (PMID 32737144); single-cell sequencing (PMID 29622724)
- Sema3e: single-cell sequencing (PMID 29622724)
- Commd6: single-cell sequencing (PMID 29622724)
- Ormdl2: single-cell sequencing (PMID 29622724)
- Hspb8: single-cell sequencing (PMID 29622724)
- Kcnq1ot1: single-cell sequencing (PMID 29622724)
- Itm2b: single-cell sequencing (PMID 29622724)
- Parva: single-cell sequencing (PMID 29622724)
- Jtb: single-cell sequencing (PMID 29622724)
- Nxph3: single-cell sequencing (PMID 29622724)
- Aopep: reported as 2010111I01Rik; single-cell sequencing (PMID 29622724)
- Creb3l2: experiment (PMID 34428401)
- Nphs2: experiment (PMID 33859189)
- Nenf: single-cell sequencing (PMID 29622724)
- Enpep: single-cell sequencing (PMID 29622724)
- Igfbp7: single-cell sequencing (PMID 29622724)
- Sqstm1: single-cell sequencing (PMID 29622724)
- Myl6: single-cell sequencing (PMID 29622724)
- Rhpn1: single-cell sequencing (PMID 29622724)
- Mocs2: single-cell sequencing (PMID 29622724)
- Mrc2: single-cell sequencing (PMID 29622724)
- Optn: single-cell sequencing (PMID 29622724)
- C1qtnf7: single-cell sequencing (PMID 29622724)
- Lamb2: single-cell sequencing (PMID 29622724)
- Synaptopodin: experiment (PMID 31217420)
- Arhgef16: single-cell sequencing (PMID 29622724)
- Crb2 (crumbs family member 2): single-cell sequencing (PMID 29622724)
- C1qtnf1 (C1q and tumor necrosis factor related protein 1): single-cell sequencing (PMID 29622724)
- Nupr1: single-cell sequencing (PMID 29622724)
- Abca2: single-cell sequencing (PMID 29622724)
- Ptpn14: single-cell sequencing (PMID 29622724)
- Kank1: single-cell sequencing (PMID 29622724)
- Ak1: single-cell sequencing (PMID 29622724)
- Cpq: single-cell sequencing (PMID 29622724)
- R3hdml: single-cell sequencing (PMID 29622724)
- Tmem108: single-cell sequencing (PMID 29622724)
- Dock5: single-cell sequencing (PMID 29622724)
- Nsf: single-cell sequencing (PMID 29622724)
- Gpc1: single-cell sequencing (PMID 29622724)
- Mafb: experiment (PMID 34428401)
- Robo2: single-cell sequencing (PMID 29622724)
- Ccn2: reported as Ctgf; single-cell sequencing (PMID 29622724)
- Cd151 (CD151 antigen): single-cell sequencing (PMID 29622724)
- H2bc4: reported as Hist1h2bc; single-cell sequencing (PMID 29622724)
- Tubb2b: single-cell sequencing (PMID 29622724)
- Shisa3: single-cell sequencing (PMID 29622724)
- Itgb5: single-cell sequencing (PMID 29622724)
- Aplp1: single-cell sequencing (PMID 29622724)
- Marveld1: single-cell sequencing (PMID 29622724)
- Slc31a2 (solute carrier family 31, member 2): single-cell sequencing (PMID 29622724)
- Efnb1: single-cell sequencing (PMID 29622724)
- P3h2: single-cell sequencing (PMID 29622724)
- Plod2: single-cell sequencing (PMID 29622724)
- Arl4d: single-cell sequencing (PMID 29622724)
- Myom2: single-cell sequencing (PMID 29622724)
- Tspan13: single-cell sequencing (PMID 29622724)
- Coro2b: single-cell sequencing (PMID 29622724)
- Arvcf: single-cell sequencing (PMID 29622724)
- Arl2: single-cell sequencing (PMID 29622724)
- Wipf3: single-cell sequencing (PMID 29622724)
- Speg: single-cell sequencing (PMID 29622724)
- Rabac1 (Rab acceptor 1 (prenylated)): single-cell sequencing (PMID 29622724)
- Gm266: single-cell sequencing (PMID 29622724)
- Pttg1ip (pituitary tumor-transforming 1 interacting protein): single-cell sequencing (PMID 29622724)
- 2810433D01Rik (RIKEN cDNA 2810433D01 gene): single-cell sequencing (PMID 29622724)
- St3gal6: single-cell sequencing (PMID 29622724)
- Glod4: single-cell sequencing (PMID 29622724)
- Magi2: single-cell sequencing (PMID 29622724)
- Cd59a: single-cell sequencing (PMID 29622724)
- Anxa3 (annexin A3): single-cell sequencing (PMID 29622724)
- AGGRUS: experiment (PMID 34074698)
- Wsb2: single-cell sequencing (PMID 29622724)
- Cd81: single-cell sequencing (PMID 29622724)
- Mylk: single-cell sequencing (PMID 29622724)
- Lrrc49: single-cell sequencing (PMID 29622724)
- Cd44: review (PMID 34516901)
- Col4a4: single-cell sequencing (PMID 29622724)
- Hoxc8: single-cell sequencing (PMID 29622724)
- Ctnnal1: single-cell sequencing (PMID 29622724)
- Pdrg1 (p53 and DNA damage regulated 1): single-cell sequencing (PMID 29622724)
- H2-Q7: single-cell sequencing (PMID 29622724)
- Smo: single-cell sequencing (PMID 29622724)
- Sulf1: single-cell sequencing (PMID 29622724)
- Tmem109: single-cell sequencing (PMID 29622724)
- Dpp4: single-cell sequencing (PMID 29622724)
- Pth1r: single-cell sequencing (PMID 29622724)
- Myzap: single-cell sequencing (PMID 29622724)
- Foxd1: single-cell sequencing (PMID 29622724)
- Adcy1: single-cell sequencing (PMID 29622724)
- Loxl2: single-cell sequencing (PMID 29622724)
- Podxl: experiment (PMID 30826016)
- Metrnl: single-cell sequencing (PMID 29622724)
- Psmc3: single-cell sequencing (PMID 29622724)
- Sep11: single-cell sequencing (PMID 29622724)
- Tmem150c: single-cell sequencing (PMID 29622724)
- Arhgef18: single-cell sequencing (PMID 29622724)
- Npepl1: single-cell sequencing (PMID 29622724)
- Pard3b: single-cell sequencing (PMID 29622724)
- Cd2ap: experiment (PMID 30826016); single-cell sequencing (PMID 29622724)
- Arhgef17: single-cell sequencing (PMID 29622724)
- Npr1: single-cell sequencing (PMID 29622724)
- Cdc14a: experiment (PMID 31015462)
- Mgat5: single-cell sequencing (PMID 29622724)
- Fgfbp1: single-cell sequencing (PMID 29622724)
- Pbx2: single-cell sequencing (PMID 29622724)
- Per1: single-cell sequencing (PMID 29622724)
- Mmp23: single-cell sequencing (PMID 29622724)
- Npr3: single-cell sequencing (PMID 29622724)
- Nbl1: single-cell sequencing (PMID 29622724)
- Mxra7: single-cell sequencing (PMID 29622724)
- Zbtb7c: single-cell sequencing (PMID 29622724)
- Myof: single-cell sequencing (PMID 29622724)
- Ssbp2: single-cell sequencing (PMID 29622724)
- Laptm4a: single-cell sequencing (PMID 29622724)
- Plekhh2: single-cell sequencing (PMID 29622724)
- Micu1: single-cell sequencing (PMID 29622724)
- Rasl11a: single-cell sequencing (PMID 29622724)
- Iqgap2: single-cell sequencing (PMID 29622724)
- Tdrd5: single-cell sequencing (PMID 29622724)
- Aamp (angio-associated migratory protein): single-cell sequencing (PMID 29622724)
- Cttnbp2: single-cell sequencing (PMID 29622724)
- Vasn: single-cell sequencing (PMID 29622724)
- Phactr4: single-cell sequencing (PMID 29622724)
- Angptl2: single-cell sequencing (PMID 29622724)
- Hs3st6: single-cell sequencing (PMID 29622724)
- Fxyd6: single-cell sequencing (PMID 29622724)
- Snx31: single-cell sequencing (PMID 29622724)
- Acp3: single-cell sequencing (PMID 29622724)
- Tjp1: single-cell sequencing (PMID 29622724)
- Tspan15: single-cell sequencing (PMID 29622724)
- Ctsl: single-cell sequencing (PMID 29622724)
- Elob: reported as Tceb2; single-cell sequencing (PMID 29622724)
- Krcc1: single-cell sequencing (PMID 29622724)
- Timp2: single-cell sequencing (PMID 29622724)
- Rilpl1 (Rab interacting lysosomal protein-like 1): single-cell sequencing (PMID 29622724)
- Zbtb8a: single-cell sequencing (PMID 29622724)
- Nes: single-cell sequencing (PMID 29622724)
- Cryab: single-cell sequencing (PMID 29622724)
- Tpm1: single-cell sequencing (PMID 29622724)
- Mapt (microtubule-associated protein tau): single-cell sequencing (PMID 29622724)
- Foxc2 (forkhead box C2): single-cell sequencing (PMID 29622724)
- Glo1: single-cell sequencing (PMID 29622724)
- Tcf21: single-cell sequencing (PMID 29622724)
- Pak1: single-cell sequencing (PMID 29622724)
- Gpx8: single-cell sequencing (PMID 29622724)
